GO term: EH domain binding
Species: Macaca mulatta
Database: Gene Ontology annotations
Description: Binding to an EH domain of a protein. The EH stand for Eps15 homology. This was originally identified as a motif present in three copies at the NH2-termini of Eps15 and of the related molecule Eps15R.
Identifier: GO:1990175
Parent terms: is a protein domain specific binding
Aspect: molecular function
Evidence codes: IEA electronic annotation

Genes annotated directly (1):
- EPN3 (epsin 3): enables, IEA
